Compound: Cl-Apb
Species: Homo sapiens
Database: DSigDB
Evidence: PubChem bioassay activity

Targets (3):
- STK33 (serine/threonine kinase 33)
- DRD1 (dopamine receptor D1): Potency 0.0184 uM; Potency 0.0224 uM
- EHMT2 (euchromatic histone lysine methyltransferase 2): Potency 7.0795 uM
